Organism: Homo sapiens
Source: Harmonizome dataset HMDB Metabolites of Enzymes
Set type: metabolite
Association: protein-metabolite associations by manual literature curation
Measurement: association by literature curation

Genes (34):
- CEL (carboxyl ester lipase)
- LIPF (lipase F, gastric type)
- PNPLA4 (patatin like domain 4, phospholipase and triacylglycerol lipase)
- CETP (cholesteryl ester transfer protein)
- DGAT1 (diacylglycerol O-acyltransferase 1)
- MOGAT2 (monoacylglycerol O-acyltransferase 2)
- APOA5 (apolipoprotein A5)
- LIPA (lipase A, lysosomal acid type)
- APOA4 (apolipoprotein A4)
- P4HB (prolyl 4-hydroxylase subunit beta)
- LIPG (lipase G, endothelial type)
- CPT2 (carnitine palmitoyltransferase 2)
- MTTP (microsomal triglyceride transfer protein)
- APOE (apolipoprotein E)
- CES1 (carboxylesterase 1)
- PNLIPRP2 (pancreatic lipase related protein 2 (gene/pseudogene))
- MOGAT3 (monoacylglycerol O-acyltransferase 3)
- CPT1B (carnitine palmitoyltransferase 1B)
- APOB (apolipoprotein B)
- SLC27A1 (solute carrier family 27 member 1)
- LIPE (lipase E, hormone sensitive type)
- APOA1 (apolipoprotein A1)
- CD36 (CD36 molecule (CD36 blood group))
- APOC3 (apolipoprotein C3)
- PNPLA3 (patatin like domain 3, 1-acylglycerol-3-phosphate O-acyltransferase)
- LIPC (lipase C, hepatic type)
- LPL (lipoprotein lipase)
- PLB1 (phospholipase B1)
- MOGAT1 (monoacylglycerol O-acyltransferase 1)
- PNLIPRP1 (pancreatic lipase related protein 1)
- CPT1A (carnitine palmitoyltransferase 1A)
- DGAT2 (diacylglycerol O-acyltransferase 2)
- MGLL (monoglyceride lipase)
- PNLIP (pancreatic lipase)

Gene list: TG(14:0/16:0/20:2n6)
Link: http://www.hmdb.ca/metabolites/HMDB42138
